# TGFB1I1

Organism: Homo sapiens
Source: miEAA, NPInter mature

microRNAs (4):
- hsa-miR-145-3p
- hsa-miR-3153
- hsa-miR-361-3p
- hsa-miR-423-3p
